Organism: Homo sapiens
Source: Harmonizome dataset HMDB Metabolites of Enzymes
Set type: metabolite
Association: protein-metabolite associations by manual literature curation
Measurement: association by literature curation

Genes (80):
- ATP8B4 (ATPase phospholipid transporting 8B4 (putative))
- PIGA (phosphatidylinositol glycan anchor biosynthesis class A)
- PLSCR5 (phospholipid scramblase family member 5)
- ATP10D (ATPase phospholipid transporting 10D (putative))
- PLCG1 (phospholipase C gamma 1)
- INPP5D (inositol polyphosphate-5-phosphatase D)
- PLCD4 (phospholipase C delta 4)
- PLSCR4 (phospholipid scramblase 4)
- PLCXD3 (phosphatidylinositol specific phospholipase C X domain containing 3)
- PITPNM2 (phosphatidylinositol transfer protein membrane associated 2)
- PIGG (phosphatidylinositol glycan anchor biosynthesis class G (EMM blood group))
- ATP9A (ATPase phospholipid transporting 9A)
- ATP8B2 (ATPase phospholipid transporting 8B2)
- PIGV (phosphatidylinositol glycan anchor biosynthesis class V)
- PLCB4 (phospholipase C beta 4)
- PIK3CB (phosphatidylinositol-4,5-bisphosphate 3-kinase catalytic subunit beta)
- PIGC (phosphatidylinositol glycan anchor biosynthesis class C)
- PITPNA (phosphatidylinositol transfer protein alpha)
- PLCH2 (phospholipase C eta 2)
- PIGW (phosphatidylinositol glycan anchor biosynthesis class W)
- PIGU (phosphatidylinositol glycan anchor biosynthesis class U)
- PIP4P1 (phosphatidylinositol-4,5-bisphosphate 4-phosphatase 1)
- PLCZ1 (phospholipase C zeta 1)
- PLA1A (phospholipase A1 member A)
- PITPNM1 (phosphatidylinositol transfer protein membrane associated 1)
- PLCD3 (phospholipase C delta 3)
- ATP8B3 (ATPase phospholipid transporting 8B3)
- PTEN (phosphatase and tensin homolog)
- PITPNC1 (phosphatidylinositol transfer protein cytoplasmic 1)
- PLCE1 (phospholipase C epsilon 1)
- PIK3C3 (phosphatidylinositol 3-kinase catalytic subunit type 3)
- PLSCR1 (phospholipid scramblase 1)
- PIGQ (phosphatidylinositol glycan anchor biosynthesis class Q)
- PLSCR2 (phospholipid scramblase 2)
- PIGH (phosphatidylinositol glycan anchor biosynthesis class H)
- ATP10A (ATPase phospholipid transporting 10A (putative))
- PIGY (phosphatidylinositol glycan anchor biosynthesis class Y)
- PITPNM3 (PITPNM family member 3)
- PIGT (phosphatidylinositol glycan anchor biosynthesis class T)
- PTDSS1 (phosphatidylserine synthase 1)
- PREX1 (phosphatidylinositol-3,4,5-trisphosphate dependent Rac exchange factor 1)
- ATP11C (ATPase phospholipid transporting 11C (ATP11C blood group))
- PLCXD1 (phosphatidylinositol specific phospholipase C X domain containing 1)
- PIGF (phosphatidylinositol glycan anchor biosynthesis class F)
- PIGO (phosphatidylinositol glycan anchor biosynthesis class O)
- ACAP1 (ArfGAP with coiled-coil, ankyrin repeat and PH domains 1)
- PIGN (phosphatidylinositol glycan anchor biosynthesis class N)
- PLSCR3 (phospholipid scramblase 3)
- PISD (phosphatidylserine decarboxylase)
- TPTE2 (transmembrane phosphoinositide 3-phosphatase and tensin homolog 2)
- PITPNB (phosphatidylinositol transfer protein beta)
- PLCB1 (phospholipase C beta 1)
- PIK3CA (phosphatidylinositol-4,5-bisphosphate 3-kinase catalytic subunit alpha)
- PIGM (phosphatidylinositol glycan anchor biosynthesis class M)
- ATP8B1 (ATPase phospholipid transporting 8B1)
- PLCG2 (phospholipase C gamma 2)
- PIP4P2 (phosphatidylinositol-4,5-bisphosphate 4-phosphatase 2)
- PLCB3 (phospholipase C beta 3)
- CAVIN2 (caveolae associated protein 2)
- INPPL1 (inositol polyphosphate phosphatase like 1)
- ASAP1 (ArfGAP with SH3 domain, ankyrin repeat and PH domain 1)
- ATP11B (ATPase phospholipid transporting 11B (putative))
- PIGB (phosphatidylinositol glycan anchor biosynthesis class B)
- ATP8A2 (ATPase phospholipid transporting 8A2)
- PIGZ (phosphatidylinositol glycan anchor biosynthesis class Z (Gwada blood group))
- PIK3CD (phosphatidylinositol-4,5-bisphosphate 3-kinase catalytic subunit delta)
- PLTP (phospholipid transfer protein)
- PLCH1 (phospholipase C eta 1)
- PTDSS2 (phosphatidylserine synthase 2)
- PLCB2 (phospholipase C beta 2)
- PLCXD2 (phosphatidylinositol specific phospholipase C X domain containing 2)
- ATP11A (ATPase phospholipid transporting 11A)
- ATP8A1 (ATPase phospholipid transporting 8A1)
- PIGX (phosphatidylinositol glycan anchor biosynthesis class X)
- ATP10B (ATPase phospholipid transporting 10B (putative))
- PLCD1 (phospholipase C delta 1)
- PIGS (phosphatidylinositol glycan anchor biosynthesis class S)
- PLEKHA8 (pleckstrin homology domain containing A8)
- PIK3CG (phosphatidylinositol-4,5-bisphosphate 3-kinase catalytic subunit gamma)
- PIGL (phosphatidylinositol glycan anchor biosynthesis class L)

Gene set: PIP(18:0/16:2(9Z,12Z))
Link: http://www.hmdb.ca/metabolites/HMDB09948
